leucine biosynthesis
Saccharomyces cerevisiae, YeastCyc, ConsensusPathDB

Genes (5):
BAT1, BAT2, LEU1, LEU4, LEU9
